protein phosphatase type 2A complex
Aspergillus nidulans FGSC A4, Gene Ontology annotations

A protein complex that has protein serine/threonine phosphatase activity that is polycation-stimulated (PCS), being directly stimulated by protamine, polylysine, or histone H1; it constitutes a subclass of several enzymes activated by different histones and polylysine, and consists of catalytic, scaffolding, and regulatory subunits. The catalytic and scaffolding subunits form the core enzyme, and the holoenzyme also includes the regulatory subunit.

Identifier: GO:0000159
Synonyms: PP2A complex
Parent terms: is a protein serine/threonine phosphatase complex
Aspect: cellular component
Evidence codes: IBA biological aspect of ancestor; IEA electronic annotation

Genes annotated directly (6):
- ANIA_01545 (protein phosphatase 2A regulatory subunit CDC55): part of, IBA; IEA
- ANIA_04085 (protein phosphatase 2A structural subunit TPD3): part of, IBA; IEA
- ANIA_09467 (protein phosphatase 2A regulatory subunit RTS1): part of, IEA
- rrd1: part of, IBA; IEA
- rrd2: part of, IBA
- sitA (protein sitA): part of, IEA
